Organism: Saccharomyces cerevisiae S288C
Source: Gene Ontology annotations
Aspect: molecular function
Evidence codes: IBA biological aspect of ancestor; IDA direct assay; IEA electronic annotation; IMP mutant phenotype; ISA sequence alignment

Genes annotated directly (10):
- BOL2 (Bol2p): enables, IDA PMID:31493153; IBA
- NBP35 (Fe-S cluster-binding ATPase): enables, IEA; IBA
- RSM22 (tRNA methyltransferase RSM22): enables, IDA PMID:40768618
- ISA1: enables, IEA; ISA PMID:10748136
- AFT2 (Aft2p): enables, IMP PMID:31493153
- ACO1 (aconitate hydratase ACO1): enables, IDA PMID:31040179
- CFD1: enables, IEA; IBA
- NAR1: enables, IDA PMID:19385603
- GRX3 (monothiol glutaredoxin GRX3): enables, IDA PMID:31493153
- YAH1 (adrenodoxin): enables, IDA PMID:31040179; IEA

Genes annotated directly: enables, IEA (12):
- ISU2 (putative iron-binding protein ISU2)
- BIO2 (biotin synthase)
- DRE2 (electron carrier DRE2)
- TYW1 (putative tRNA 4-demethylwyosine synthase)
- MET5 (sulfite reductase (NADPH) subunit beta)
- LIP5 (lipoate synthase)
- GLT1 (glutamate synthase (NADH))
- SDH2
- ISU1 (iron-binding protein ISU1)
- CIR2 (electron-transferring-flavoprotein dehydrogenase)
- NFU1 (Nfu1p)
- ELP3 (Elongator subunit ELP3)

Further genes annotated to more specific terms (18):
- YFH1 (ferroxidase)
- MIA40 (Mia40p)
- AIM32 (Aim32p)
- GRX4 (monothiol glutaredoxin GRX4)
- DPH2 (2-(3-amino-3-carboxypropyl)histidine synthase)
- GRX6 (glutathione-disulfide reductase GRX6)
- LYS4 (homoaconitate hydratase LYS4)
- GRX5 (monothiol glutaredoxin GRX5)
- DNA2 (bifunctional ATP-dependent DNA helicase/ssDNA endodeoxyribonuclease DNA2)
- APD1 (Apd1p)
- LEU1 (3-isopropylmalate dehydratase LEU1)
- NTG2 (bifunctional N-glycosylase/AP lyase NTG2)
- RAD3 (TFIIH/NER complex ATP-dependent 5'-3' DNA helicase subunit RAD3)
- ISA2 (Isa2p)
- ACO2 (aconitate hydratase ACO2)
- DPH1 (2-(3-amino-3-carboxypropyl)histidine synthase)
- PDH1 (putative 2-methylcitrate dehydratase)
- RIP1 (ubiquinol--cytochrome-c reductase catalytic subunit RIP1)

GO term: iron-sulfur cluster binding
Binding to an iron-sulfur cluster, a combination of iron and sulfur atoms.
Identifier: GO:0051536
Synonyms: Fe/S binding; iron sulfur cluster binding; iron sulphur cluster binding; iron-sulphur cluster binding
Parent terms: is a metal cluster binding
Child terms with annotated genes: 2 iron, 2 sulfur cluster binding (19); 4 iron, 4 sulfur cluster binding (17)
